# PIP(18:1(11Z)/20:4(5Z,8Z,11Z,14Z))

Organism: Homo sapiens
Source: Harmonizome dataset HMDB Metabolites of Enzymes
Set type: metabolite
Association: protein-metabolite associations by manual literature curation
Measurement: association by literature curation

Genes (80):
ACAP1, ASAP1, ATP10A, ATP10B, ATP10D, ATP11A, ATP11B, ATP11C, ATP8A1, ATP8A2, ATP8B1, ATP8B2, ATP8B3, ATP8B4, ATP9A, CAVIN2, INPP5D, INPPL1, PIGA, PIGB, PIGC, PIGF, PIGG, PIGH, PIGL,
PIGM, PIGN, PIGO, PIGQ, PIGS, PIGT, PIGU, PIGV, PIGW, PIGX, PIGY, PIGZ, PIK3C3, PIK3CA, PIK3CB, PIK3CD, PIK3CG, PIP4P1, PIP4P2, PISD, PITPNA, PITPNB, PITPNC1, PITPNM1, PITPNM2,
PITPNM3, PLA1A, PLCB1, PLCB2, PLCB3, PLCB4, PLCD1, PLCD3, PLCD4, PLCE1, PLCG1, PLCG2, PLCH1, PLCH2, PLCXD1, PLCXD2, PLCXD3, PLCZ1, PLEKHA8, PLSCR1, PLSCR2, PLSCR3, PLSCR4, PLSCR5, PLTP,
PREX1, PTDSS1, PTDSS2, PTEN, TPTE2

Link: http://www.hmdb.ca/metabolites/HMDB09967
